# inositol hexakisphosphate phosphatase activity

Organism: Rattus norvegicus
Source: Gene Ontology annotations
Aspect: molecular function
Evidence codes: IBA biological aspect of ancestor; ISO sequence orthology; ISS sequence or structural similarity

Catalysis of the reaction: myo-inositol hexakisphosphate + H2O = myo-inositol pentakisphosphate + phosphate.

Genes annotated directly (1):
- Minpp1 (multiple inositol-polyphosphate phosphatase 1): enables, ISS; IBA; ISO

Identifier: GO:0004446
Parent terms: is a inositol phosphate phosphatase activity
Child terms with annotated genes: inositol hexakisphosphate 4-phosphatase activity (1); inositol hexakisphosphate 3-phosphatase activity (1)
